Organism: Homo sapiens
Source: Harmonizome dataset COSMIC Cell Line Gene CNV Profiles
Set type: cell line
Association: gene-cell line associations by copy number variation of gene across cell lines
Measurement: copy number variation by microarray

Low copy number (2):
- RHD (Rh blood group D antigen)
- LOC727924

Gene list: TT2609-C02
cell line derived from thyroid (Cancer Cell Line Encyclopedia)
